TOB1 (Homo sapiens): relations recorded in MSigDB transcription factor motif sets

TOB1 has its expression controlled by ATF2; CDX2; CEBPA; CEBPB; CUX1; DBP; DDIT3; FOXA1; FOXA2; FOXD3; FOXF2; FOXI1; FOXJ1; FOXJ2; FOXN1; FOXO4; FOXQ1; GATA1; GATA4; HLF; HNF1A; HOXA4; JUN; LEF1; LHX3.
TOB1 has its expression controlled by LMO2; MAFG; MAZ; MECOM; MTF1; MYB; NFE2; NFE2L1; NFIL3; ONECUT1; PAX2; PAX4; PBX1; POU2F1; POU3F1; POU3F2; POU6F1; REPIN1; RUNX2; SOX5; SP3; STAT5A; STAT6; TEF; ZNF384.